Compound: ACEBUTOLOL
Species: Homo sapiens
Database: Probes & Drugs

Targets (6):
- ADRB1 (adrenoceptor beta 1): partial agonist, antagonist; biochemical pActivity 6.45; cellular pActivity 6.26; drug target
- ADRB2 (adrenoceptor beta 2): partial agonist; biochemical pActivity 4.61
- ADRB3 (adrenoceptor beta 3): biochemical pActivity 4.41
- HTR1A (5-hydroxytryptamine receptor 1A): biochemical pActivity 5.0
- KDM4E (lysine demethylase 4E): biochemical pActivity 4.85
- SLC22A1 (solute carrier family 22 member 1): cellular pActivity 4.02
